# chromoplast stroma

Organism: Arabidopsis thaliana
Source: Gene Ontology annotations
Aspect: cellular component
Evidence codes: IDA direct assay

The space enclosed by the double membrane of a chromoplast but excluding the photosynthetic material.

Genes annotated directly (1):
- ZKT (protein containing PDZ domain, a K-box domain, and a TPR region): located in, IDA PMID:25587003

Identifier: GO:0009575
Parent terms: is a plastid stroma; part of chromoplast
